# IL-6 Signaling Pathway WP1322

Organism: Danio rerio
Source: FishEnrichr library WikiPathways 2018
Set type: genes taking part in a curated pathway

Genes (80):
- sgk1 (serum/glucocorticoid regulated kinase 1)
- ppp2r5b (protein phosphatase 2, regulatory subunit B', beta)
- stat3 (signal transducer and activator of transcription 3 (acute-phase response factor))
- ppp2r1bb (protein phosphatase 2, regulatory subunit A, beta b)
- rac1a (Rac family small GTPase 1a)
- foxo3b (forkhead box O3b)
- cdk5r1b (cyclin dependent kinase 5, regulatory subunit 1b (p35))
- gsk3ba (glycogen synthase kinase 3 beta, genome duplicate a)
- rps6kb1b (ribosomal protein S6 kinase B1b)
- lyn (LYN proto-oncogene, Src family tyrosine kinase)
- ptpn11a (protein tyrosine phosphatase non-receptor type 11a)
- ppp2r2ca (protein phosphatase 2, regulatory subunit B, gamma a)
- fosab (Fos proto-oncogene, AP-1 transcription factor subunit b)
- badb (BCL2 associated agonist of cell death b)
- hnf1a (HNF1 homeobox a)
- map3k7 (mitogen-activated protein kinase kinase kinase 7)
- pik3r2 (phosphoinositide-3-kinase, regulatory subunit 2 (beta))
- stat1a (signal transducer and activator of transcription 1a)
- eif2a (eukaryotic translation initiation factor 2A)
- ar (androgen receptor)
- ppp2r3b (protein phosphatase 2, regulatory subunit B'', beta)
- ppp2cb (protein phosphatase 2, catalytic subunit, beta isozyme)
- ppp2r5a (protein phosphatase 2, regulatory subunit B', alpha isoform)
- map2k6 (mitogen-activated protein kinase kinase 6)
- maptb (microtubule-associated protein tau b)
- eif4ebp1 (eukaryotic translation initiation factor 4E binding protein 1)
- ptpa (protein phosphatase 2 phosphatase activator)
- cdk9 (cyclin dependent kinase 9)
- gab2 (GRB2 associated binding protein 2)
- inpp5d (inositol polyphosphate-5-phosphatase D)
- daxx (death domain associated protein)
- foxo1a (forkhead box O1 a)
- il6st (interleukin 6 cytokine family signal transduce)
- ppp2r3a (protein phosphatase 2, regulatory subunit B'', alpha)
- ptk2ab (protein tyrosine kinase 2ab)
- hrasa (HRas proto-oncogene, GTPase a)
- hsp90aa1.2 (heat shock protein 90 alpha family class A member 1, tandem duplicate 2)
- ppp2r2ab (protein phosphatase 2, regulatory subunit B, alpha b)
- ppp2r5d (protein phosphatase 2, regulatory subunit B', delta)
- jun (Jun proto-oncogene, AP-1 transcription factor subunit)
- casp9 (caspase 9, apoptosis-related cysteine peptidase)
- eif4eb (eukaryotic translation initiation factor 4eb)
- pik3r1 (phosphoinositide-3-kinase, regulatory subunit 1 (alpha))
- ppp2r1ba (protein phosphatase 2, regulatory subunit A, beta a)
- jak1 (Janus kinase 1)
- map2k4b (mitogen-activated protein kinase kinase 4b)
- mapk8a (mitogen-activated protein kinase 8a)
- ep300a (EP300 lysine acetyltransferase a)
- map2k2b (mitogen-activated protein kinase kinase 2b)
- pxna (paxillin a)
- btk (Bruton tyrosine kinase)
- gab1 (GRB2 associated binding protein 1)
- prkcda (protein kinase C, delta a)
- ptk2bb (protein tyrosine kinase 2 beta, b)
- ppp2r2ba (protein phosphatase 2, regulatory subunit B, beta a)
- map3k4 (mitogen-activated protein kinase kinase kinase 4)
- map2k1 (mitogen-activated protein kinase kinase 1)
- rps6ka2 (ribosomal protein S6 kinase, polypeptide 2)
- nlk2 (nemo-like kinase, type 2)
- jak2b (Janus kinase 2b)
- ppp2r5cb (protein phosphatase 2, regulatory subunit B', gamma b)
- ppp2r5eb (protein phosphatase 2, regulatory subunit B', epsilon isoform b)
- rb1 (retinoblastoma 1)
- ncoa1 (nuclear receptor coactivator 1)
- mapk14a (mitogen-activated protein kinase 14a)
- ppp2cab (protein phosphatase 2 catalytic subunit alpha b)
- foxo4 (forkhead box O4)
- erbb2 (erb-b2 receptor tyrosine kinase 2)
- mapk1 (mitogen-activated protein kinase 1)
- mapkapk2a (MAPK activated protein kinase 2a)
- fynb (FYN proto-oncogene, Src family tyrosine kinase b)
- hspb1 (heat shock protein family B (small) member 1)
- raf1a (Raf-1 proto-oncogene, serine/threonine kinase a)
- cdk5 (cyclin dependent kinase 5)
- grb2b (growth factor receptor bound protein 2b)
- nfkb1 (nuclear factor of kappa light polypeptide gene enhancer in B-cells 1)
- mapk3 (mitogen-activated protein kinase 3)
- plcg1 (phospholipase C, gamma 1)
- cebpb (CCAAT enhancer binding protein beta)
- hdac1 (histone deacetylase 1)
